Organism: Homo sapiens
Source: Harmonizome dataset HMDB Metabolites of Enzymes
Set type: metabolite
Association: protein-metabolite associations by manual literature curation
Measurement: association by literature curation

Genes (34):
PNLIP, MOGAT1, APOA4, MOGAT3, APOA1, APOB, APOC3, LIPC, P4HB, CD36, APOA5, LIPF, SLC27A1, CEL, LIPA, LIPE, PNLIPRP2, PNPLA4, CPT2, MGLL, LIPG, MTTP, PLB1, PNPLA3, CPT1A,
CES1, DGAT1, DGAT2, APOE, MOGAT2, PNLIPRP1, CETP, CPT1B, LPL

Set: TG(14:0/22:4(7Z,10Z,13Z,16Z)/18:4(6Z,9Z,12Z,15Z))
Link: http://www.hmdb.ca/metabolites/HMDB42715
